N4BP2
Homo sapiens, miEAA, miRTarBase mature

microRNAs (20):
- hsa-miR-4452
- hsa-miR-99a-5p
- hsa-miR-8084
- hsa-miR-30e-5p
- hsa-miR-30c-5p
- hsa-miR-6833-3p
- hsa-miR-100-5p
- hsa-miR-200c-3p
- hsa-miR-130b-5p
- hsa-miR-4768-5p
- hsa-miR-6809-3p
- hsa-miR-429
- hsa-miR-30a-5p
- hsa-miR-192-5p
- hsa-miR-200b-3p
- hsa-miR-4753-3p
- hsa-miR-30b-5p
- hsa-miR-183-3p
- hsa-miR-30d-5p
- hsa-miR-1183
